Dominant cleft palate
Homo sapiens, Enrichr library Rare Diseases AutoRIF Gene Lists

Set type: genes associated with a disease
Resource: https://amp.pharm.mssm.edu/geneshot/

Genes (267):
ABO, ACSS2, ADM, ALK, ALOX15B, ALPI, AMER1, ANKRD11, ANOS1, APC, APOC2, ARC, ATM, AXIN1, AXIN2, BACH1, BCL3, BLM, BMP2, BMP4, BMPR1A, BORA, BRCA1, BRIP1, C2,
C3, C5, C6, CASK, CDH1, CDKN1A, CHD7, CHRND, CHUK, CKAP4, CLPTM1L, COIL, COL10A1, COL11A1, COL11A2, COL2A1, COL4A3, COL9A1, COL9A2, COL9A3, COMT, CPO, CPXCR1, CR1, CTIF,
CTNNB1, CTNND1, CUL3, DLG1, DLX5, DLX6, DVL1, DVL2, DVL3, E2F1, EDN1, EFNB1, EFTUD2, EPHA3, ESRP2, EVL, EYA1, F13A1, F2, FBN1, FBXO11, FGF1, FGF10, FGF7, FGF8,
FGFR1, FGFR2, FGFR3, FGFR4, FLNA, FLNB, FOXC2, FRAS1, FZD2, FZD4, G0S2, G6PD, GAL, GDF9, GLI3, GNAI3, GRHL2, GRHL3, HERC2, HK1, HOXA2, HOXC13, HP, IFIT2, IGF2,
IHH, INHA, INSC, IRF1, IRF6, KAT6B, KCNJ2, KCNK9, KDM1A, KDM6A, KLF17, KLF4, KLHL3, KLHL4, KMT2D, KRT14, KRT74, KRT83, KRT85, KY, LAMB2, LAMB3, LGR5, LIN7A, LIN7C,
LOX, LOXHD1, LPL, LRP6, MAL, MAP3K7, MAPRE2, MARS1, MBP, MEIS2, MID1, MITF, MLH1, MN1, MPG, MPZ, MRE11, MSC, MSH2, MSH6, MSX1, MTHFD1, MTHFR, MTM1, MTR,
MTRR, MVP, MYC, MYH10, MYO5B, NAPB, NBN, NECTIN1, NES, NF2, NIPBL, NODAL, NOG, NOTCH3, NPL, OFD1, PALM, PAX3, PAX9, PERP, PHYH, PIEZO2, PITPNB, PITX1, PLCB4,
PLEKHA5, PLEKHA7, POLR1C, POLR1D, POR, PORCN, PTCH1, PTER, PTGER4, PVR, RAD50, RAD51, RAN, RARA, RARS1, REN, RFC1, RIPK4, RPS14, RUNX2, RYR1, RYR2, RYR3, SATB2, SCD,
SCT, SELL, SEM1, SEPTIN9, SF3B4, SFN, SHH, SIX1, SIX5, SKA1, SKI, SLC19A2, SLC26A2, SMAD2, SMAD3, SMAD5, SMAD7, SMC1A, SMCP, SNRPB, SNRPF, SNRPN, SOX10, SOX9, SPARC,
SPECC1L, SPRY2, SPRY4, SRI, SRY, STAR, STS, TAB2, TACR3, TBP, TBX1, TBX22, TCF3, TCN2, TCOF1, TERT, TFAP2A, TFAP2C, TG, TGFA, TGFB2, TGFB3, TGFBR1, TGFBR2, TP53,
TP63, TPM1, TPM3, TRIO, TTC28, TUBB, TUBB1, TWIST1, TWIST2, UBC, VCX, VIM, WNK1, WNK4, WNT3, WNT5A, WNT8A
